Organism: Homo sapiens
Source: Enrichr library ARCHS4 Kinases Coexp
Set type: genes whose expression correlates most with the named gene across public RNA-seq samples
Resource: http://amp.pharm.mssm.edu/archs4

Genes (299):
AC000367.1 AC006509.7 AC008686.1 AC073055.2 AC073065.3 AC110926.4 AC156455.2 AFMID AL354828.2 ALG14 AMFR AP1S3 AP4S1 APOBEC3D APOOL ARHGEF26 ARID3A ATAD3C ATP1A4 BCAS4 BCDIN3D BMPR1B BNIP3P28 BPNT1 BTBD7P1
BTN3A2 C1orf167 C2orf92 C4orf36 C5AR2 CA5A CACNA1A CACNA1D CCDC170 CCNB3P1 CCNI2 CD47 CDKL1 CEP43 CFAP74 CFAP97D1 CHST12 CHST5 CHST6 CIBAR1P2 CICP27 CMB9-22P13.1 CNNM2 CNR2 COA8
COMMD4 CPEB1 CSF2RA CTC-281F24.3 CTC-441N14.4 CTD-2299E8.1 CTD-2521M24.4 CXorf51B CYLC1 DCUN1D3 DIS3L DNAJB7 DNASE1 DNMT3A DUSP28 EFCAB11 EML6 ERCC4 EVX1 FAAP24 FADS3 FAM124A FAM184B FAM209A FAM221A
FBXL18 FOXP1 GBP1P1 GCM1 GDPGP1 GOLGA6A GOLGA6L1 GPLD1 GPR35 GPR82 GTF2H5 GTF2IP13 HCAR1 HEPACAM HINFP HMGB4 HMGN1P14 HNRNPA1P40 HNRNPA1P54 HS3ST1 HSCB HTATSF1P1 IZUMO2 KB-1980E6.2 KCNG4
KCNJ15 KCNJ2 KCNJ3 KCTD19 KLLN LIN52 LIPH LMOD3 LPIN3 LRMDA LRRC36 LRRC69 LRTM1 LYPD4 LYPD5 MACC1 MARCKSL1P2 MARVELD2 MARVELD3 MAST4 ME2 MED19 METTL21A MGC2752 MISFA
MIX23 MIXL1 MLLT3 MMAB MOGAT3 MORN3 MPLKIP MRPS17P1 MTATP6P2 MTCO1P2 MTCYBP18 MTHFD2P1 MTND4LP5 MTND4P24 MYADML MYO15A MYO3B NABP1 NDUFV3 NEUROD2 NIFKP4 NOG NPFFR1 NTNG1 NUGGC
ONECUT3 OR7D2 OR7E101P OR7E156P PAQR7 PCDHB1 PCDHGA6 PCNX2 PDE11A PDGFA PDZD7 PGBD4 PLD5 PLEKHA3 PLEKHD1 PPARA PPIL6 PRKN PRR19 PRSS27 PRSS40A PTGES3L PTGIR PXMP4 RAB12
RAD52 RBFOX3 RBM22P2 RHD RIC3 RILPL1 RIPPLY3 RNASEH2B RNF122 RNF168 RP1-296G17.3 RP1-34L19.1 RP11-10O17.1 RP11-111M22.2 RP11-113I24.1 RP11-154D6.2 RP11-15G8.1 RP11-179A10.2 RP11-217O12.1 RP11-229P13.2 RP11-24B13.2 RP11-25I15.1 RP11-267J23.1 RP11-290O12.1 RP11-307A17.2
RP11-346I3.2 RP11-354K4.1 RP11-358L22.2 RP11-360D2.1 RP11-407P2.1 RP11-43P5.1 RP11-44M6.3 RP11-473P24.2 RP11-484L7.1 RP11-583F2.1 RP11-58E21.1 RP11-613M5.2 RP11-617J18.1 RP11-628J14.1 RP11-694O4.1 RP11-809N15.3 RP11-93O17.2 RP13-93L13.2 RP3-393E18.1 RP3-499B10.3 RP4-569D19.5 RP5-928E24.4 RPGRIP1 RPL12P38 RPL21P7
RPL32P3 RPL3P2 RPSAP48 RSKR SCAND2P SCIN SCLY SFI1 SH2D3A SHOX SLC25A45 SLC25A48 SLC2A4 SLC36A3 SLC60A2P1 SLITRK5 SPANXN4 SPATA17 SPIRE2 STPG1 SULT1A1 SUZ12P1 SYNE4 TFAP4 TIMM50
TLCD2 TMCO2 TMEM145 TMEM213 TMEM266 TMEM68 TNFSF13B TPH1 TRIM41 TRIM72 TRIM73 TRIML2 TSLIG1 TSLIG3C TTC28 TTC39C U2AF1L4 UBTFL9 USHBP1 USP8 VRK3 WBP2NL WIPF3 YIPF4 YWHAQP5
Z97634.3 ZBTB25 ZBTB8A ZBTB8B ZC3H8 ZNF101 ZNF26 ZNF268 ZNF320 ZNF333 ZNF385C ZNF397 ZNF414 ZNF527 ZNF665 ZNF688 ZNF70 ZNF713 ZNF793 ZNF829 ZNF891 ZNF99 ZNG1C ZSWIM1

Gene list: NEK8 human kinase ARCHS4 coexpression
